GO term: snRNA transcription
Species: Canis lupus familiaris
Database: Gene Ontology annotations
Description: The synthesis of small nuclear RNA (snRNA) from a DNA template.
Identifier: GO:0009301
Parent terms: is a DNA-templated transcription; is a snRNA metabolic process
Child terms with annotated genes: snRNA transcription by RNA polymerase II (11); snRNA transcription by RNA polymerase III (8)
Aspect: biological process
Evidence codes: IBA biological aspect of ancestor; IEA electronic annotation

Genes annotated directly (3):
- RPAP2 (RNA polymerase II associated protein 2): involved in, IBA; IEA
- USPL1 (ubiquitin specific peptidase like 1): involved in, IEA
- SNAPC2 (small nuclear RNA activating complex polypeptide 2): involved in, IEA

Further genes annotated to more specific terms (12):
A0A8I3NL68 A0A8I3S594 ELL ELL2 ELL3 ICE1 ICE2 LOC102152097 POLR3B SNAPC1 SNAPC4 SNAPC5
